microRNA set: talin binding (GO:1990147)
Species: Mus musculus
Database: miEAA, GO Annotations indirect mature

microRNAs (1):
mmu-miR-136-5p
